Set: PMC9314400-41467 2022 31950 MOESM8 ESM.xlsx-CC EC non-DM DEGs-Unnamed 0 DMPK
Species: Homo sapiens
Database: Enrichr library Rummagene kinases
Study: PMC9314400
Set type: gene sets mined from supplementary tables of open-access papers
Resource: https://rummagene.com/

Genes (699):
RPS19BP1, RBMS3, IRF2BPL, NRP2, MT2A, ODC1, NEDD9, ID3, NUCLEOLIN, ACTG1, FOXC1, KRAS, MT-ND1, ZFAND5, ITGA9, A2M, IRF9, TMEM165, HMGN2, MGP, CFD, PTPN12, HLA-DRB4, FAM167B, RBP1,
RTN4, GBP2, COQ10B, MAT2A, NFATC1, SMTN, HLF, PSMB3, SPRY1, SRRM2, TSC22D1, GIMAP4, RPS19, PDK4, HSPG2, ACTN1, LRRFIP1, PLVAP, CASKIN2, POLE4, STOM, RBM39, MT-CYB, PER1, UBE2D3,
NFE2L2, RPL32, BAIAP2, DPH3P1, MAFB, KPNA4, BZW1, RAB38, HBEGF, CDC42EP3, BCL3, SYNCRIP, BLCAP, MEF2C, ANXA2P2, TNFRSF10B, MCL1, CNPY2, ATP2B1, MX2, RPL36AL, MYH9, TUBB, PSMB8, IGFBP5,
VEZF1, SON, GADD45B, REL, AMD1, RGS16, HLA-DQA1, ZFP36L1, COCH, MT-CO1, AKR1C1, PLCB4, MEST, FLT1, CD55, DEPP1, PLAUR, GNAI3, RASSF9, RPL27A, TXN, SEMA6B, DDX3X, IGFBP2, EIF5,
GBP3, NAMPT, CDKN2D, HSP90AB3P, ATP6V0E1, OAZ1, LMNA, CD74, ATP5F1E, MYH11, NPC2, EGR3, BMP4, RORB, IFI27L1, RGS5, CCN1, ABCB1, MAP1LC3B, PELI1, NET1, HLA-DRB3, MEDAG, NDUFB7, HRCT1,
HLA-DQB1, SLK, CTSC, ST6GAL1, CD83, SNCA, TPR, FTL, MMRN1, FAM133A, MYADM, MSX1, ATP5F1EP2, LGALS3, STC1, TACC1, SLC1A5, FKBP5, AFF4, LCN6, TOPORS, PCF11, CCDC3, TPT1, TNFRSF10A,
EHD4, HEG1, GNG4, PTPN14, RAB21, LMO2, IFIT3, EIF4G2, PARK7, GIMAP8, MAP3K8, PIM1, HNRNPA3, INHBB, PPDPF, HNRNPCL1, PTGDS, SELE, H3-3A, NOSTRIN, CDC42EP2, EIF3G, NOP53, DKK3, PRRC2C,
GPX4, TSHZ2, RPL15, MAP1LC3B2, CHD1, RPL11, CTSH, SDCBP, NR4A1, ATP1A1, RPL18A, SPAG9, TPM3, NNMT, KBTBD2, ICAM1, IER5, S100A6, MIDEAS, IRAK3, SBDS, MYL12B, PCDH12, RPS12, TSC22D2,
IRF1, CDH13, RPL3, GUCY1A1, LUZP1, TPTEP2-CSNK1E, ACKR4, FXYD6, NPNT, HSPA1B, VASP, TRA2B, VAPA, NUAK1, BBLN, ARF6, TMEM70, SRSF5, TPST2, RPL18, ETF1, EMP1, SYNE1, UTRN, YWHAH,
FXYD6P3, TNFRSF10C, GADD45A, DDX21, NHERF2, MT-ATP6, LAMB1, DNASE1L3, DUSP2, NR4A2, TUBB6, FIS1, HSPA8, KIAA0040, CFL1, PLEKHO2, BRI3, HNRNPA2B1, CAV2, YBX3, CCND3, IGF1, SFPQ, PHLDA1, RPS9,
ARHGAP26, EFEMP1, JUNB, ADAMTS1, PSME2, NUPR1, FAM110D, NUFIP2, THSD4, GJA4, INPP1, FBLN2, GSDMD, FOXP1, TPM1, RPS3, AKAP12, SNCG, AKIRIN1, SMARCA5, H2AX, ZNF791, ARID5B, IFI27L2, HIPK3,
HSP90AA1, SOX18, KMT2A, EIF1B, HAPLN3, EGR1, MINDY2, PERP, ADAMTS9, PTMS, S100A16, TMSB4X, NFKBIA, RPL29, RAPH1, SLC2A3, ID1, PPP1CB, ST6GALNAC3, CSNK1E, NFATC2, COPRS, SYNM, SERPINE1, CD200,
GOLGB1, ARL2, HLA-DQB2, INHBA, STAT3, AP1S2, HS3ST1, ELOC, UBC, DNAJA1, IL33, ELF1, ARL5B, PDLIM2, PDGFA, PTGS2, RPS18, GPR146, MINDY4, SERTAD3, ENTPD1, PLEKHG1, BHLHE40, RRAGC, TSPO,
CDC42, CD63, PIK3C2G, YPEL2, RASA4, HNRNPU, ANXA2, SRGN, DDX5, SSH1, ETS1, TIPARP, VPS37B, INMT, TAF13, CCNH, TOMM7, PRDX5, IGFBP7, HBB, TNFAIP3, CEBPD, RUNDC3B, ITPKC, BAG5,
RPL27, NFKBIZ, PMP22, FAM133B, PLK3, YWHAZ, TNFRSF12A, DDX3Y, BCL6B, RNF19A, IMP3, ARGLU1, CNN1, TIMP1, MAPK1IP1L, TUBA1A, KLF2, RPS26, HEBP1, SLC3A2, SLC12A2, RPS24, CEMIP2, PLAAT3, PNISR,
LRATD1, KMT2E, MX1, DPH3, HBD, RPL7A, TPT1P8, CHSY1, SEC11A, SERTAD1, INSIG1, RB1CC1, PDLIM4, NKTR, CDC42EP4, EGLN3, RAB5A, DNAJB9, TAF7, CAP1, EEF1B2, LIMCH1, SPARC, GIMAP6, PNP,
SGK1, GIMAP7, IL6ST, ARHGDIB, TRIB1, HNRNPCL4, IGFBP6, MT-CO3, TPM2, BTG1, PIK3R3, KLF6, LSR, CCNL1, SPOCK1, AKAP13, CDKN1A, B2M, S100A13, TTN, MYL12A, PLPP1, IFIT1, ZC3H12A, LDLR,
TAMALIN, TUBA1C, RYBP, ARID4B, PSMB9, PRCP, IFI44L, MIDN, RBBP6, CCDC68, CALCRL, LPL, CEBPZ, RPLP1, RPS27L, GBP1, RGCC, GUK1, PLSCR4, ZBED6, MT-ND3, STXBP6, GARRE1, UTP3, RPS2,
SKIL, CRIM1, PPP1R15B, PECAM1, PRSS23, COXFA4, HLA-DMA, OLFM1, UGCG, AQP3, UPP1, BST2, MT-ND5, THSD7A, COL18A1, KCTD12, MAFF, DNAJB1, VAMP2, ZNFX1, RALGDS, PODXL, SRSF10, ANKRD11, BPTF,
JAG1, CERT1, RHOU, SVIL, TIPE3, BCLAF1, RPS26P11, DUSP5, ROBO4, KHDRBS1, AKAP9, JMJD1C, NFKBID, ATF3, LMCD1, ARID5A, CWC25, FILIP1L, UBE2J1, HYAL2, SERPINB1, BTG2, TSSC4, CDC37, ARRDC3,
YWHAQ, CDC42SE1, ATRX, REXO2, SOCS2, SOX17, SLC25A25, AKR1C4, BBX, MYOC, MARCKS, PER2, PELO, HNRNPA0, NDRG1, RND1, TMEM98, FOSL1, JUND, ZC3HAV1, FMO2, PTMA, ZBTB16, BAZ2B, CD9,
RASA4B, EDN1, NASP, NES, RPS14, SYNPO, KLF7, SOCS3, TNFSF10, JDP2, ZFP36, CYCS, MZT2B, SOD2, TSPAN5, NACA, CDC42EP5, APOLD1, ANXA1, CCL2, HOXD8, LIFR, DIS3, FUS, XBP1,
MT1X, STAB1, DDX24, SLCO2A1, ITM2A, ACKR3, PACSIN2, YTHDC1, CREB5, AKR1C2, HSP90AA4P, BCAP31, MICOS10-NBL1, SPATA2L, PXDC1, MZT2A, CSF3, FOSB, TLE4, ITGA2, SLC2A14, SNAI1, NXT1, TSPYL2, ENAH,
RPS4X, EIF1, MDFIC, FOSL2, EIF2AK2, AKR1C3, STX11, GLUL, ITPRIP, VGLL4, FAM107A, TPM4, DDR2, CST3, HIC1, KIF5B, DNTTIP2, SELENOW, MTRF1L, FOXO3, IGFBP3, SEC14L1, IGFBP4, MT-ND4L, GIMAP1,
TJP1, GJA1, IFIT1B, RPL36A, TUSC1, HNRNPM, MRPL51, ACTA2, TNFRSF10D, DDIT4, CFAP20, EGR2, MRPS26, PDLIM5, LGALSL, H3-5, PLK2, CCND1, CCN2, HLA-DRA, SELENOK, XAF1, HNRNPCL2, TGFBR2, PPFIBP1,
EDF1, IRF7, B3GNT5, INSR, HPCAL1, IFI27, MLF1, CD151, VSIR, NCOA7, ENG, USP12, ITGA6, C2CD4B, HLA-DQA2, CREM, VWF, HNRNPH3, CSRNP1, NFIL3, HLA-DRB5, CCDC141, PPP1R15A, ACTB, SPTY2D1,
KLF13, BTG3, GALNT1, H1-10, MT-ND2, FLRT2, KDM6B, MRTFB, IER2, NBL1, RBM25, NECTIN2, HHEX, ABCG2, MPZL2, KLF9, ACBD3, RPL23A, NRARP, TIMP3, TUBB4B, CAVIN2, MT-ND4, MT-CO2, RERGL,
RPL19, BMX, IQGAP1, THBD, ADAMTS4, KLF4, PCM1, KLF10, BAG3, HELZ2, PNRC2, FGFR1OP2, ZEB1, HLA-DRB1, PFDN5, HNRNPC, UXT, HSP90AB1, PROX1, RDX, DLC1, VAMP5, TMEM205, ATP5MC3
